Organism: Xenopus laevis
Source: Xenbase phenotype annotations

Genes whose perturbation gives this phenotype (8):
- pou5f3.2.L (POU class 5 homeobox 3, gene 2 L homeolog): mRNA injection PMID:22957893; mRNA injection PMID:16860542
- pou5f3.2.S (POU class 5 homeobox 3, gene 2 S homeolog): mRNA injection PMID:22957893; mRNA injection PMID:16860542
- pou5f3.3.L (POU class 5 homeobox 3, gene 3 L homeolog): mRNA injection PMID:16860542
- pou5f3.3.S (POU class 5 homeobox 3, gene 3 S homeolog): mRNA injection PMID:16860542
- pou5f3.L (POU class 5 homeobox 3, gene 1 L homeolog): mRNA injection PMID:16860542
- pou5f3.S (POU class 5 homeobox 3, gene 1 S homeolog): mRNA injection PMID:16860542
- rab11a.L (RAB11A, member RAS oncogene family L homeolog): morpholino injection PMID:25480917
- rab11a.S (RAB11A, member RAS oncogene family S homeolog): morpholino injection PMID:25480917

Phenotype: abnormal development of blastopore
An abnormal development of the blastopore.
Identifier: XPO:0132199
